Organism: Homo sapiens
Source: KEA3, Cheng.KSIN library
Content: kinase-substrate interactions compiled by Cheng and colleagues

Substrates (12):
AIRE, BMX, BTK, CD28, CSNK1G2, CSRP3, HAVCR2, HLCS, NEUROD1, NFATC4, PLCG1, SIGLEC10

Kinase: ITK (IL2 inducible T cell kinase)
